Gene set: periventricular stratum of r1Lim
Species: Mus musculus
Database: Enrichr library Allen Brain Atlas
Set type: genes expressed above or below the brain average in a brain structure
Resource: http://www.brain-map.org/

Up-regulated or higher (301):
Acaca, Acadl, Acly, Agap1, Agr3, Aida, Akap14, Akr1b1, Alg10, Als2, Amigo3, Arhgef15, Asb1, Asl, Atg2b, Atp11a, Atp13a2, Batf, Bbs5, Bcam, Bche, Bean1, Bmp6, C14ORF119, C16ORF58,
C20ORF96, C5ORF15, C9ORF64, Ca9, Cacybp, Calcb, Calcr, Capsl, Carmil3, Casp9, Cbfb, Ccdc158, Ccdc180, Ccdc61, Ccdc89, Cd151, Cda, Cdh22, Cds2, Cept1, Cfap100, Cgref1, Chrnb3, Clpb, Comtd1,
Cpne1, Cpne3, Cpt1a, Crebl2, Crip3, Crygn, Csta1, Cygb, CYP2J2, Dbh, Dcaf5, Dcun1d5, Ddc, Ddx11, Disp1, Dnai3, Dnajc25, Dnpep, Dock11, Dsg2, Dync2li1, Ebf4, Ebpl, Egflam, Eml2,
Emx2, En1, Enkur, Evx1, Fam149a, Fbxl2, Fgfr1, Fndc8, Foxj1, Fstl5, Gal, Galm, Garin5a, Gatad1, Ghr, Ghrl, Glb1, Glra2, Gnpnat1, Got1l1, Gpc5, Gpx1, Gpx3, Grem2, Gtf2a1l,
Gtf2e1, Gyg1, Hcfc1r1, Hcrtr1, Heatr5a, Hmx1, Hsf5, Idh1, Ido1, Igdcc4, Igf1, Igf2r, Igsf10, Igsf5, Ikbip, Il12a, Ing3, Insig1, Iqcb1, Irx3, Irx4, Isca2, Isl2, Ism1, Isyna1,
Itfg2, Itga8, Jag2, Kat5, Kcnb2, Kcnj1, KIAA1024L, Klhl38, Kpna2, Larp4, LOC101928991, Lpcat1, Lrrc24, Lrrc43, Lrrc46, Mafk, Maoa, Mapkbp1, Mavs, Pcm1, Mcrip1, Mecp2, Mettl16, Mnx1, Mrgpre,
Mrpl10, Mrpl9, Ncam1, Nenf, Ngfr, Nhlh2, Nlrc4, Nodal, Nol7, Nsd2, Nsdhl, Ntsr2, Odam, Onecut1, Osgin2, Ovgp1, P2ry13, Panx1, Parn, Pcbd1, Pcdhb1, Pcdhgc4, Pcgf5, Pdcd5, Pdcl3,
Pfdn4, Pgm1, Pgpep1l, Pgrmc2, Plekhn1, Plin2, Plpp4, Pnkp, Ppef1, Ppp2r2d, Prkar2a, Psmb1, Psme2, Ptk6, Ptov1, Tns1, Rab33b, Rab34, Rab9b, Rabep1, Rac3, Rgs17, Rnh1, Rpgrip1l, Rpl37a,
Rps18, Rps20, Rraga, Rrp15, Rtl5, Rtp2, Rwdd2a, S100a10, S100a13, S100a8, S100a9, Sat1, Sc5d, Scgb3a1, Scml4, Scrib, Scrt2, Sec23a, Sfxn4, Shkbp1, Siral2, Slc10a4, Slc18a2, Slc18a3, Slc23a3,
Slc29a2, Slc2a1, Slc30a4, Slc35e3, Sat2, Slc5a7, Slc6a2, Slc7a1, Smad9, Sncg, Snrpd3, Snx30, Sod1, Xdh, Sostdc1, Sox5, Sp8, Spaca3, Spag4, Spata18, Spata24, Sqle, Stbd1, Ston2, Stx17,
Styxl2, Tada2b, TAZ, Tbc1d9b, Tc2n, Tcn2, Tecta, Tekt1, Tgfbr2, Tln1, Tmem132c, Tmem192, Tmem212, Tmem87b, Tmem8b, Tmprss11a, Tmtc3, Tmx1, Tmx3, Tph2, Trim36, Trim7, Trmt112, Tsku, Tspan12,
Tspan6, Ttc12, Ttc16, Tubgcp4, Txnrd1, Tysnd1, Tyw3, Uap1l1, Ube2u, Ubfd1, Ubr1, Ubxn10, Ugt1a6a, Unc5cl, Upp2, Usp39, Usp9x, Vamp3, Vamp4, Vegfb, Wnt2, Wwox, Zfp142, Zfp276, Zfp689,
Znrd2

Down-regulated or lower (300):
A1cf, Aadac, Aadat, Acot8, Adam2, Adam20, Adamts13, Adat1, Adi1, Alg9, Alpi, Amn, Angpt2, Anpep, Ap4m1, Arpp19, Asb2, Asb6, Atf7ip2, Atp6v0a4, Atp8b3, Aup1, Barhl1, Bcl2l11, Bcl7c,
Bnip2, C10ORF11, C10ORF82, C11ORF24, C11ORF94, C14ORF39, C19ORF25, C1ORF54, C2, Casp8ap2, Ccdc154, Ccdc63, Ccdc86, Ccl22, Ccn4, Cd320, Cd5, Cd96, Cdc20, Cdc42ep2, Cdca7, Cdh1, Cdh19, Chst9, Ciao3,
Cinp, Clca1, Cldn18, Cldn19, Cldn6, Clec4a2, Cnih3, Col22a1, Coq8b, Cpa1, Crabp2, Crip1, Cripto, Cryz, Cstf3, Cwc15, Cwf19l1, Cxcl10, Cxcl13, Cxcl17, Cyb5r2, Dctpp1, Dcxr, DEFB116, Dennd10,
Dera, Derl2, Dhtkd1, Dmbt1, Crp, Dnase1l3, Dnase2a, Dpt, Dscam, Duoxa1, Ebp, Eddm3b, Eefsec, Eepd1, Egfl6, Elp4, Emcn, Hlf, Epsti1, Ern1, Evpl, Fancd2, Farp2, Fbxo6, Fgf3, Fmo1,
Foxl1, Frzb, Gcat, Gfpt2, Gin1, Gngt1, Gnrhr, Gpat2, Gprasp3, Gpx8, Grap2, Gsdma, Gtf2e2, Gtf3c5, Habp2, Hgfac, Higd1c, Hivep2, Hoxc12, Hrh4, Hs1bp3, Hsd3b7, Ifit1bl2, Igfbp6, Ikzf4,
Il13ra1, Il17ra, Il18, Il22ra1, Il2rb, Il34, Inmt, Islr2, Itgam, Itih1, Jam2, Kcnh6, KIAA1751, Kif2c, Kremen2, Krt36, Krt7, L3mbtl3, Lair1, Las1l, Lcn8, Lect2, Lhx6, Lmbr1, Lmo7,
Lrr1, Lrrc40, Lsm2, Ltf, Ly6g5c, Ly96, Lyg1, Mab21l3, Marchf1, Matn4, Mbl2, Mdc1, Med6, Med7, Mettl22, Mfap2, Mgst1, Mki67, Mkrn1, Mgat1, Mpg, Mpzl2, Mrps31, Pip, Mtfr1,
Mtx1, Mybpc2, Myom3, Nadsyn1, Napepld, Nfu1, Nfyb, Ninj2, Nlrx1, Nop16, Npbwr1, Npm3, Tec, Nxph2, Olah, OR11L1, OR1I1, Or2c1, Or51f2, OR7C1, Or8d4, OR8H1, Osbpl1a, Otoa, Otud6a,
Oxgr1, Pacrgl, Pah, Parp9, Pde6a, Pdgfd, Peli1, Peli3, Pirb, Plek2, Plpp2, Plscr1, Plxnc1, Polr3f, Pou4f3, Ppef2, Prelid2, Prnd, Proc, Prss23, Psmb8, Ptpn7, Rab27a, Rangrf, Rasl10a,
Rbm39, Rbm4b, Rcc1l, Retn, Rin2, Riok1, Rnf2, Rnpc3, SAA2-SAA4, Sack1e, Sash3, Scgb3a2, Sectm1b, Senp1, Senp3, Serp1, Sfxn2, Sh3yl1, Slc10a1, Slc12a4, Slc23a1, Gda, Slc25a32, Slc25a34, Slc2a4,
Slc2a9, Slc33a2, Slc44a3, Slc47a1, Slc66a1, Smtn, Smyd1, Snrnp70, Spz1, Srsf11, Tapbpl, TAS2R13, Tas2r146-ps1, TAS2R41, Tcl1, Terb1, Tex28, Tktl2, Tlr6, Tmem144, Tmem179b, Tmem181a, Tmem245, Tmem79, Tmprss11f,
Tnfaip8l1, Trib3, Ttc8, Tyrp1, Ucp2, Uggt2, UGT2B7, Unc93a, Ung, Usp43, Vip, Vkorc1, Wbp2nl, Wipf1, Xrcc2, Yipf7, Zbtb8b, Zcchc9, Zdhhc12, Zfp551, ZNF267, ZNF613, Zpld1, Zscan20
